GO term: superoxide dismutase copper chaperone complex
Species: Canis lupus familiaris
Database: Gene Ontology annotations
Description: A protein complex which is capable of superoxide dismutase copper chaperone activity.
Identifier: GO:1902694
Parent terms: is a metallochaperone complex
Aspect: cellular component
Evidence codes: IEA electronic annotation

Genes annotated directly (1):
- CCS (copper chaperone for superoxide dismutase): part of, IEA
